Organism: Homo sapiens
Source: miEAA, miRWalk GO mature

microRNAs (33):
- hsa-miR-15a-5p
- hsa-miR-107
- hsa-miR-590-3p
- hsa-miR-101-3p
- hsa-miR-375-3p
- hsa-miR-320b
- hsa-miR-30e-3p
- hsa-miR-223-3p
- hsa-miR-1301-3p
- hsa-miR-16-5p
- hsa-miR-26b-5p
- hsa-miR-193b-3p
- hsa-miR-130b-3p
- hsa-miR-181a-5p
- hsa-miR-25-3p
- hsa-miR-23b-3p
- hsa-miR-30b-5p
- hsa-miR-31-5p
- hsa-miR-19b-3p
- hsa-miR-296-3p
- hsa-miR-27a-3p
- hsa-miR-29c-3p
- hsa-miR-125b-5p
- hsa-miR-103a-3p
- hsa-miR-197-3p
- hsa-miR-320a-3p
- hsa-miR-328-3p
- hsa-miR-335-5p
- hsa-miR-24-3p
- hsa-let-7b-5p
- hsa-miR-128-3p
- hsa-let-7e-5p
- hsa-miR-148b-3p

microRNA set: GO0045746 negative regulation of notch signaling pathway
